Organism: Mus musculus
Source: singleCellBase
Tissue: Brain

Markers, PMID 30872278 (4):
Foxa2, Dmrta2, Pitx2, Nr4a2

Cell type: Zone limitans intrathalamica, Brain
Papers: Defining developmental diversification of diencephalon neurons through single cell gene expression profiling
